Organism: Mus musculus
Source: Alliance of Genome Resources disease annotations
Evidence codes: IEA electronic annotation

Associated genes (1):
- Prkra (protein kinase, interferon inducible double stranded RNA dependent activator): implicated via orthology, IEA based on PRKRA (Hsa)

Disease: dystonia 16
A multifocal dystonia that is characterized by early-onset progressive limb dystonia, laryngeal and oromandibular dystonia, and parkinsonism, and that has material basis in autosomal recessive inheritance of homozygous mutation in the protein activator of interferon induced protein kinase EIF2AK2 (PRKRA) gene on chromosome 2q31.
Identifier: DOID:0090048
Synonyms: DYT16; MIM:612067; PRKRA-RELATED CONDITION
Parent terms: is a autosomal recessive disease; is a multifocal dystonia
